Trichogaster fasciata: curated Gene Ontology annotations
Source: UniProt-GOA
Evidence codes: ISS sequence or structural similarity

cytoskeleton (cellular component, GO:0005856)
- D3K3M8 (Beta-actin): located in, ISS

dense body (cellular component, GO:0097433)
- D3K3M8: located in, ISS

focal adhesion (cellular component, GO:0005925)
- D3K3M8: located in, ISS

plasma membrane (cellular component, GO:0005886)
- D3K3M8: located in, ISS
